Organism: Homo sapiens
Source: GenCC gene-disease validity submissions

Genes (2):
- AP1S3 (adaptor related protein complex 1 subunit sigma 3): supportive (autosomal recessive, Orphanet) PMID:24791904
- IL36RN (interleukin 36 receptor antagonist): strong (autosomal recessive, Genomics England PanelApp); strong (autosomal recessive, Labcorp Genetics (formerly Invitae)) PMID:21848462 PMID:22428995; supportive (autosomal recessive, Orphanet) PMID:23303454; supportive (autosomal recessive, Orphanet) PMID:21839423; 2 more

Disease: psoriasis 14, pustular
Identifier: MONDO:0013626
